Disease: spinocerebellar ataxia 35
Species: Danio rerio
Database: Alliance of Genome Resources disease annotations
Description: An autosomal dominant cerebellar ataxia that is characterized by a slowly progressive ataxia, tremor, dysarthria and hyperreflexia, has material basis in mutation in the TGM6 gene.
Identifier: DOID:0050982
Synonyms: SCA35; spinocerebellar ataxia type 35; TGM6-RELATED CONDITION
Parent terms: is a autosomal dominant cerebellar ataxia
Evidence codes: IEA electronic annotation

Associated genes (1):
- tgm8 (transglutaminase 8): implicated via orthology, IEA based on TGM6 (Hsa)
